microRNA set: negative regulation of MAPK cascade
Species: Mus musculus
Database: miEAA, miRPathDB GO Biological process mature

microRNAs (1):
mmu-miR-496a-3p
